Organism: Mus musculus
Source: miEAA, miRTarBase mature

microRNAs (12):
mmu-miR-181a-5p, mmu-miR-190a-5p, mmu-miR-24-3p, mmu-miR-26a-5p, mmu-miR-324-3p, mmu-miR-466d-5p, mmu-miR-466i-5p, mmu-miR-466k, mmu-miR-466l-5p, mmu-miR-471-3p, mmu-miR-488-3p, mmu-miR-758-3p

microRNA set: L1cam
